Organism: Gallus gallus
Source: Gene Ontology annotations
Aspect: molecular function
Evidence codes: IEA electronic annotation

Genes annotated directly (2):
- ANK3 (ankyrin 3): enables, IEA
- SORL1 (sortilin related receptor 1): enables, IEA

Further genes annotated to more specific terms (16):
ABCA1, LOC121108872, PEX13, PEX14, SEC61A1, SEC61A2, SEC61G, SEC62, TIMM17B, TIMM22, TIMM23, TMED10, TOMM20, TOMM22, TOMM40L, TOMM70

GO term: protein transporter activity
Directly binding to a specific protein and delivering it to a specific cellular location.
Identifier: GO:0140318
Parent terms: is a transporter activity
Child terms with annotated genes: transmembrane protein transporter activity (16)
